# hsa-miR-558

Organism: Homo sapiens
Source: DIANA-TarBase v9

Targets supported by Luciferase Reporter Assay (1):
PTGS2
